# Zmat3

Organism: Mus musculus
Source: miEAA, miRTarBase mature

microRNAs (33):
mmu-miR-10a-5p, mmu-miR-10b-5p, mmu-miR-1195, mmu-miR-1199-5p, mmu-miR-129-5p, mmu-miR-149-5p, mmu-miR-17-5p, mmu-miR-181a-5p, mmu-miR-1843b-5p, mmu-miR-24-3p, mmu-miR-290a-5p, mmu-miR-292a-5p, mmu-miR-297a-5p, mmu-miR-298-5p, mmu-miR-301b-3p, mmu-miR-3082-5p, mmu-miR-3100-5p, mmu-miR-339-5p, mmu-miR-362-5p, mmu-miR-423-5p, mmu-miR-450b-3p, mmu-miR-5107-5p, mmu-miR-5126, mmu-miR-5135, mmu-miR-546,
mmu-miR-547-3p, mmu-miR-665-3p, mmu-miR-706, mmu-miR-709, mmu-miR-764-3p, mmu-miR-804, mmu-miR-876-5p, mmu-miR-9-5p
